# ZNF24 (zinc finger protein 24)

Organism: Homo sapiens
Source: TFLink, small-scale evidence

Targets (5):
- CCND1 (cyclin D1): chromatin immunoprecipitation assay, inferred by curator [GTRD, TRRUST]; PMID 22213192, 29087512, 27924024
- CTNNB1 (catenin beta 1): chromatin immunoprecipitation assay, inferred by curator [GTRD, TRRUST]; PMID 24224020, 29087512, 27924024
- MSLN (mesothelin): inferred by curator [TRRUST]; PMID 29087512, 23025254
- PDGFRB (platelet derived growth factor receptor beta): chromatin immunoprecipitation assay, inferred by curator [GTRD, TRRUST]; PMID 27924024, 29087512, 20510677
- VEGFA (vascular endothelial growth factor A): chromatin immunoprecipitation assay, inferred by curator [GTRD, ReMap, TRRUST]; PMID 29126285, 27924024, 23212515, 29087512, 20510677
